# ZFPM2 (zinc finger protein, FOG family member 2)

Organism: Homo sapiens
Source: ChEA3 tissue library, osteoblast
Content: genes co-expressed with the factor in samples of this tissue

Co-expressed genes (300):
SNRPGP1 PCNPP4 CEP57L1P1 RP11-420K14.1 RP11-51L5.7 RPS7P9 LPAR5 VHLL ST6GALNAC5 CNN2P12 BTF3L4P3 SLC7A2 RBP1 RP11-726G23.2 TUBA3GP RP11-731J8.1 ANXA8L1 RP4-738P11.4 RP1-90J4.3 RPL31P33 SLCO2A1 AC079809.2 CRYAA H1-7 CRNN
ZIC3 RPL7P18 AC005094.2 RPS20P1 RPL7P27 RP11-10G15.4 SEMA3D NCAM2 FGL1 AL445183.1 SYT15 HMGB1P30 GGTLC5P AF224669.3 RP11-403P14.1 MTND2P30 SPINT2 RP11-778J16.2 CH507-42P11.1 ZFAND6P1 CARMIL3 SEPHS1P4 RPS4XP12 GDF10 RPS23P9
RP11-165N19.2 AC007618.3 RP11-439A17.5 AP1S3 NKAIN3 LRRC4C TGIF2 C3orf36 KRT16P1 ABC7-42404400C24.1 RPL38P3 AMTN RPS20P32 AC104308.2 ST6GAL1 NKX6-1 AP000797.2 HMGN1P36 ZIC2 RP11-14C10.2 C11orf40 RP11-466F5.9 CHCHD2P3 DPYSL3 ZIC5
IGLVIVOR22-2 RP11-77P16.1 SHISA2 ALX4 FGF21 RP11-603B24.1 MAP3K7CL PHACTR4 AC011742.5 CDKN1B AC104058.1 MATN1 RPS6P2 RP11-169L17.5 NFIB GAPDHP45 RP11-574M7.1 GCSAM PFN1P9 RP13-926M18.1 DPRXP1 SLC30A10 KB-1433G4.1 DPRXP6 GSTA8P
RP1-62D2.4 TRAV30 PHACTR2 RPL15P21 CHRM1 HNRNPA1P33 GAP43 CSRP2 RP4-800M22.1 RP11-802O23.4 C1orf141 PLCL1 RP11-224O19.4 CTD-3244O18.5 CICP10 RP11-430L17.1 RPSAP26 CDV3 MTCO3P42 RP11-166B14.1 AC006116.14 PLS3 FOXL2NB CTD-2525I3.8 CNN2P6
RP11-444J21.2 SOX11 LDHAL6EP RP11-989E6.11 RABGAP1 AC006987.5 ZNF639 RP11-602M11.4 PHLDB2 CH17-64J14.6 RP11-793K1.1 AC019206.1 ZNF641 AC004066.2 TACC2 CNTNAP1 GALNT10 RP11-551L14.7 NPY4R DKK2 AKAP5 ACER3 PKDCC CLEC4D SRSF10P1
RP11-722G7.1 TRIM37 RIMS1 OFD1P6Y FGD6 RPL23AP95 AC083822.2 RP1-13D10.2 OR1K1 USH1G PIK3C2B PLK2 TET3 DUXA ARHGAP28 SLC38A1 NHSL2 EOGT DRC7 IGLVIVOR22-1 RAG1 SIAH1 KLHL33 MTND4P23 CDH18
OR7E89P KRT18P23 GTSF1 CRHR2 WDFY1 PTGIS FHL1 SLC25A23 AQP7P3 RP11-244E17.1 CNKSR1 RP11-34H11.3 XXBAC-BPG32J3.20 CCL17 ITLN2 RP11-414C16.1 TPT1P1 FCRL6 RP1-177A13.1 RBP3 NANOGP8 KRT18P33 FGF16 SNTB2 OR51B5
KCTD19 AJUBA RPS12P18 CTD-2134P3.2 KATNBL1 RP11-476M19.1 RP11-24H1.1 SOCS7 RP11-731D1.1 CIBAR2 CCDC42 CSDC2 CSPP1 LRRC49 PALLD RPS20P10 FBXO40 ROR1 SIPA1L2 AC079248.1 RC3H2 RP11-263I1.1 STX11 RP3-477M7.6 HDIP1
ADAMTS15 TPPP2 ZNF548 SGPL1 RP11-810O3.2 HMGN1P15 RP11-563H6.1 DDX52 FAM199X PRDM12 SNX4 RP11-382D8.3 RP13-228J13.6 ZFHX4 TAFA1 GGTA1P DNAJC28 AC004938.5 HSPA8P3 ALDH1B1 TES RPL7P7 MEI4 MYL12AP1 HMGN2P46
TNFAIP8 TMEM131L HMGB2P1 C16orf90 TRIM5 RBPMSLP SPATA31F3 MYH10 CD101 FAM9C HNRNPLL RGS5 IGFL3 ACADM AC020915.2 PAWR PLEKHG5 ADAMTS3 ATP6V1E2 ADGRA3 HAO2 SMARCC1 CLPX GPHN KCNK17
TRIM6 TMPRSS11GP NCCRP1 RP11-548K12.6 KRT14 RP11-80H18.3 MRPS10P1 BLMH RP11-59H1.1 DESI2 MTND5P19 LDB3 DCLK1 GPRC5D TPT1P2 BRWD3 ARHGEF38 RP11-577H5.1 RP11-79D8.2 RPL7AP38 RP11-546B8.5 ZNF567 GULP1 TRIM44 OR56B4
